ANKRD12
Homo sapiens, miEAA, NPInter mature

microRNAs (30):
- hsa-miR-1205
- hsa-miR-143-3p
- hsa-miR-146a-3p
- hsa-miR-146b-3p
- hsa-miR-16-2-3p
- hsa-miR-195-3p
- hsa-miR-224-3p
- hsa-miR-3139
- hsa-miR-3149
- hsa-miR-320a-3p
- hsa-miR-320b
- hsa-miR-320c
- hsa-miR-320d
- hsa-miR-320e
- hsa-miR-342-3p
- hsa-miR-346
- hsa-miR-374a-3p
- hsa-miR-382-5p
- hsa-miR-4318
- hsa-miR-499a-3p
- hsa-miR-509-3-5p
- hsa-miR-509-3p
- hsa-miR-513a-3p
- hsa-miR-548g-3p
- hsa-miR-577
- hsa-miR-603
- hsa-miR-633
- hsa-miR-758-3p
- hsa-miR-766-3p
- hsa-miR-892a
